Organism: Homo sapiens
Source: Human Phenotype Ontology gene annotations

Genes with this phenotype in their diseases (4):
- CLN8 (CLN8 transmembrane ER and ERGIC protein): Northern epilepsy (ORPHA:1947, frequent)
- CWC27 (CWC27 spliceosome associated cyclophilin): Brachydactyly-short stature-retinitis pigmentosa syndrome (ORPHA:166035, occasional)
- DNM1L (dynamin 1L): optic atrophy 5 (OMIM:610708, 4/4)
- SPG11 (SPG11 vesicle trafficking associated, spatacsin): Autosomal recessive spastic paraplegia type 11 (ORPHA:2822, frequent)

Further genes annotated to more specific terms (1):
- OPA1 (OPA1 mitochondrial dynamin like GTPase)

Phenotype: Abnormality of pattern visual evoked potentials
Identifier: HP:0030455
Parent terms: is a Abnormality of visual evoked potentials
Child terms with annotated genes: Abnormality of pattern reversal visual evoked potentials (1)
